axonemal central pair projection
Homo sapiens, Gene Ontology annotations

Part of the 9+2 axoneme, that occurs in most motile cilia, consisting of the projections off of the central pair of single microtubules.

Identifier: GO:1990718
Parent terms: is a cellular anatomical structure; part of axonemal central apparatus
Aspect: cellular component
Evidence codes: IEA electronic annotation

Genes annotated directly (1):
- HYDIN (HYDIN axonemal central pair apparatus protein): located in, IEA
